Relations of Saccharomyces cerevisiae LSP1 in curated interaction databases, through Pathway Commons

LSP1 interacts with ART5 (IntAct) [PMID 17559233]; ATG13 (IntAct) [PMID 17559233]; CCR4 (BioGRID) [PMID 29158339]; CCT4 (IntAct/BioGRID) [PMID 16554755, 19536198]; CDC20 (IntAct/BioGRID) [PMID 16554755]; CDC25 (IntAct) [PMID 17559233]; CDH1 (IntAct) [PMID 17559233]; COX20 (BioGRID) [PMID 27550809]; DSN1 (BioGRID) [PMID 21107429]; ECM2 (IntAct/BioGRID) [PMID 16554755]; ELA1 (IntAct/BioGRID) [PMID 11805837]; EMG1 (IntAct/BioGRID) [PMID 11805837]; HLR1 (IntAct) [PMID 17559233]; LRE1 (IntAct) [PMID 17559233]; LSM1 (BioGRID) [PMID 23222640]; MAF1 (IntAct) [PMID 17559233]; MCM10 (IntAct) [PMID 17559233]; MHP1 (IntAct) [PMID 17559233]; MID2 (IntAct/BioGRID) [PMID 18467557]; MKS1 (IntAct) [PMID 17559233]; MLC1 (IntAct/BioGRID) [PMID 16554755]; MLH3 (IntAct/BioGRID) [PMID 18719252]; MSS51 (IntAct/BioGRID) [PMID 16554755]; NAB2 (BioGRID) [PMID 19840948]; NPR1 (IntAct) [PMID 17559233].
LSP1 interacts with NSA2 (IntAct/BioGRID) [PMID 18719252]; PEF1 (IntAct) [PMID 17559233]; PTK1 (IntAct) [PMID 17559233]; PTK2 (IntAct) [PMID 17559233]; RAD1 (IntAct/BioGRID) [PMID 11805837]; RAI1 (IntAct) [PMID 17559233]; RBL2 (IntAct) [PMID 17559233]; RCN2 (IntAct) [PMID 17559233]; ROD1 (IntAct) [PMID 17559233]; RPS3 (IntAct) [PMID 17559233]; RTN1 (BioGRID) [PMID 27129769]; SAP1 (IntAct) [PMID 17559233]; SLX4 (IntAct) [PMID 17559233]; SND1 (IntAct) [PMID 17559233]; SNT1 (IntAct) [PMID 17559233]; SSA1 (IntAct/BioGRID) [PMID 17559233, 19536198]; SSA2 (IntAct) [PMID 17559233, 19536198]; SYT1 (IntAct) [PMID 17559233]; TOM1 (BioGRID) [PMID 27552055]; UTP6 (IntAct) [PMID 17559233]; XBP1 (IntAct) [PMID 17559233]; XRN1 (IntAct/BioGRID) [PMID 16429126, 16554755].